Organism: Homo sapiens
Source: DSigDB
Evidence: PubChem bioassay activity

Targets (2):
- DRD1 (dopamine receptor D1): Potency 4.4668 uM
- NFKB1 (nuclear factor kappa B subunit 1): Potency 11.2202 uM

Compound: JL-18
